Organism: Homo sapiens
Source: Gene Ontology annotations
Aspect: molecular function
Evidence codes: IBA biological aspect of ancestor; IDA direct assay; IEA electronic annotation; ISS sequence or structural similarity; NAS non-traceable author statement

Genes annotated directly (3):
- EPHA7 (EPH receptor A7): enables, ISS; IEA
- ROBO1: enables, IDA PMID:17848514; IEA
- ROBO2: enables, NAS PMID:9458045

Genes annotated directly: enables, IEA (4):
EPHB1, EPHB2, EPHB3, GFRA3

Genes annotated directly: enables, IBA (4):
- HMCN2 (hemicentin 2)
- L1CAM (L1 cell adhesion molecule)
- MYOT (myotilin)
- PTK7 (protein tyrosine kinase 7 (inactive))

GO term: axon guidance receptor activity
Combining with an extracellular messenger and transmitting the signal from one side of the membrane to the other to results in a change in cellular activity involved in axon guidance.
Identifier: GO:0008046
Synonyms: receptor activity involved in axon guidance
Parent terms: is a transmembrane signaling receptor activity
